Phenotype: respiratory growth: decreased ((R)-lactate)
Species: Saccharomyces cerevisiae S288C
Database: Saccharomyces Genome Database phenotype annotations
Parent terms: is a respiratory growth: decreased

Genes whose perturbation gives this phenotype (1):
- TOM20 (TOM complex receptor protein TOM20): null, classical genetics, nonfermentable carbon source PMID:18187149
